Organism: Mus musculus
Source: MSigDB 2026.2.Mm, Mammalian Phenotype Ontology

Members (16):
- Bmp7 (bone morphogenetic protein 7)
- Cdon (cell adhesion associated, oncogene regulated)
- Crkl (Crk like proto-oncogene, adaptor protein)
- Fgfrl1 (fibroblast growth factor receptor-like 1)
- Foxc1 (forkhead box C1)
- Gli3 (GLI-Kruppel family member GLI3)
- Ltbp1 (latent transforming growth factor beta binding protein 1)
- Memo1 (mediator of cell motility 1)
- Mir140 (microRNA 140)
- Mn1 (Mn1 proto-oncogene, transcriptional regulator)
- Nkx3-2 (NK3 homeobox 2)
- Ptch1 (patched 1)
- Runx2 (runt related transcription factor 2)
- Ski (ski proto-oncogene)
- Tmem107 (transmembrane protein 107)
- Trps1 (transcriptional repressor GATA binding 1)

Gene set: MP_SMALL_BASISPHENOID_BONE
reduced size of part of the base of the cranium between the basioccipital and the presphenoid, which usually ossifies separately in the embryo or in the young, and becomes a part of the sphenoid in the adult; in many animals it persists as a separate bone between the basioccipital bone and the presphenoidal bone
Exact source: MP:0004462
